# hsa-miR-640

Organism: Homo sapiens
Source: Harmonizome dataset TargetScan Predicted Conserved microRNA Targets
Set type: microRNA
Association: target gene-microRNA associations predicted using conserved miRNA seed sequences
Measurement: association by computational motif search

microRNA 640. microRNAs (miRNAs) are short (20-24 nt) non-coding RNAs that are involved in post-transcriptional regulation of gene expression in multicellular organisms by affecting both the stability and translation of mRNAs. miRNAs are transcribed by RNA polymerase II as part of capped and polyadenylated primary transcripts (pri-miRNAs) that can be either protein-coding or non-coding. The primary transcript is cleaved by the Drosha ribonuclease III enzyme to produce an approximately 70-nt stem-loop precursor miRNA (pre-miRNA), which is further cleaved by the cytoplasmic Dicer ribonuclease to generate the mature miRNA and antisense miRNA star (miRNA*) products. The mature miRNA is incorporated into a RNA-induced silencing complex (RISC), which recognizes target mRNAs through imperfect base pairing with the miRNA and most commonly results in translational inhibition or destabilization of the target mRNA. The RefSeq represents the predicted microRNA stem-loop. [provided by RefSeq, Sep 2009] (NCBI Entrez Gene Database, 693225)

Genes (190):
SRSF10 MAP3K7CL RUMY1 LSM12 ZNF23 USH2A SPAM1 GNPDA1 IGLON5 ABI3BP TLE4 COX7C PHLDA1 POGLUT1 DCAF6 GRIK2 GANAB SLC30A5 ZFP91 COX15 ATXN7 MAP3K1 ING5 INTS2 MARK2
PPP1R17 CCDC117 PTPN18 DUSP16 ZBP1 WDR43 CMTR1 CCDC32 MOXD1 IGSF3 SMIM10 PDK1 PPP1R3A GTPBP2 PIGK UACA ZBTB24 SERTAD2 ZSWIM5 TMEM92 TMEM132D PUS10 IGF2BP3 DICER1 ACVR2B
SLC5A8 TMCC1 SRSF3 NDC1 EIF5 TNPO1 SYT13 WBP11 PRPF38B C20orf173 KPNA3 ABCC9 WDR82 GFRA3 SINHCAF IL15 BTG1 TENT4B TGIF2 GID8 SMC1A HSPE1-MOB4 MOB4 HYCC2 ERI1
BMPR2 CAPRIN1 GOLT1A VDAC2 TMEM65 RBPMS DLC1 MAFB CLTC EEA1 ACAP2 SLC30A8 MBNL1 APPBP2 GPRASP2 TMEM135 ANKRD44 ARMCX5-GPRASP2 RAB2B RAB27B ERLIN1 COX7A2 RABEP1 ZNF608 PTPRK
PIP4K2A LAMTOR3 LFNG KCTD21 ZNF518A ADCY9 MLLT6 DSTYK TMEM33 CERS6 USP9X ANGEL1 DRG1 HTR7 KLF13 MTRNR2L10 CNTLN CLPTM1L BCR SLC25A43 CDV3 UBE2E2 CDH20 CLYBL PDK4
ATP2B1 GSK3B WSCD1 PLAG1 MTRNR2L1 GLG1 STARD7 DCLK1 SCNN1A LSM14B KLHL3 COXFA4L2 TPM3 PLAGL2 IRAG1 LASP1 PRSS46P KLHL15 TMEM217 LENG8 FZD3 INSR KPNA6 PPP3R1 SAMD12
FOXO4 NR5A2 ZFP3 KITLG GIGYF2 RTKN2 CCDC142 DIP2A QKI ALAD NOVA1 XK GPR155 PHF21A CBFA2T2 AFF4 TRAF7 SRCIN1 FOXP2 LGSN MAP3K2 SLAIN2 FAM168B ZNF24 ETV6
SFXN5 PTGR3 ATP1B4 PHC3 PURB TANC2 MOSMO HNRNPA3 KIF3B SRSF1 FKBP5 POU2F1 PPP1R9A THSD4 FOXN3

Link: http://www.targetscan.org/cgi-bin/targetscan/vert_70/targetscan.cgi?mirg=hsa-miR-640
